# protein prenylation

Organism: Danio rerio
Source: Gene Ontology annotations
Aspect: biological process
Evidence codes: ISS sequence or structural similarity

The covalent attachment of a prenyl group to a protein; geranyl, farnesyl, or geranylgeranyl groups may be added.

Genes annotated directly (1):
- plpp6 (phospholipid phosphatase 6): involved in, ISS

Identifier: GO:0018342
Synonyms: protein amino acid prenylation
Parent terms: is a protein modification process; is a prenylation
